Organism: Homo sapiens
Source: Enrichr library DisGeNET
Set type: genes associated with a disease
Resource: https://www.disgenet.org

Genes (28):
- APC (APC regulator of Wnt signaling pathway)
- DHODH (dihydroorotate dehydrogenase (quinone))
- EIF4A3 (eukaryotic translation initiation factor 4A3)
- ESCO2 (establishment of sister chromatid cohesion N-acetyltransferase 2)
- FANCB (FA complementation group B)
- FGF10 (fibroblast growth factor 10)
- FGFR2 (fibroblast growth factor receptor 2)
- FGFR3 (fibroblast growth factor receptor 3)
- GDF5 (growth differentiation factor 5)
- HFM1 (helicase for meiosis 1)
- HOXD13 (homeobox D13)
- IHH (Indian hedgehog signaling molecule)
- LRP4 (LDL receptor related protein 4)
- NIPBL (NIPBL cohesin loading factor)
- NPR2 (natriuretic peptide receptor 2)
- PDE4D (phosphodiesterase 4D)
- PRKAR1A (protein kinase cAMP-dependent type I regulatory subunit alpha)
- RAD51C (RAD51 paralog C)
- RBM10 (RNA binding motif protein 10)
- RECQL4 (RecQ like helicase 4)
- RPL26 (ribosomal protein L26)
- RPS19 (ribosomal protein S19)
- SALL4 (spalt like transcription factor 4)
- SF3B4 (splicing factor 3b subunit 4)
- SHOX (SHOX homeobox)
- TBX3 (T-box transcription factor 3)
- TRIP11 (thyroid hormone receptor interactor 11)
- WNT7A (Wnt family member 7A)

Gene set: Congenital hypoplasia of radius
